Phenotype: absent primordial germ cell
Species: Xenopus laevis
Database: Xenbase phenotype annotations
Description: Absence of primordial germ cell.
Identifier: XPO:0103237
Synonyms: missing primordial germ cell

Genes whose perturbation gives this phenotype (1):
- nanos1.L (nanos homolog 1 L homeolog): morpholino injection PMID:22399685
